Organism: Saccharomyces cerevisiae S288C
Source: Gene Ontology annotations
Aspect: biological process
Evidence codes: IBA biological aspect of ancestor; IMP mutant phenotype

Genes annotated directly (1):
- QRI7 (putative N(6)-L-threonylcarbamoyladenine synthase): involved in, IMP PMID:21183954; IBA

GO term: mitochondrial tRNA threonylcarbamoyladenosine modification
The attachment of a carbonyl group and a threonine to the amino group of the adenine residue immediately 3' of the anticodon, in mitochondrial tRNAs that decode ANN codons (where N is any base).
Identifier: GO:0072670
Synonyms: mitochondrial tRNA t6A modification
Parent terms: is a tRNA threonylcarbamoyladenosine modification; is a mitochondrial tRNA modification
